Golgi cisterna membrane
Gallus gallus, Gene Ontology annotations

The lipid bilayer surrounding any of the thin, flattened compartments that form the central portion of the Golgi complex.

Identifier: GO:0032580
Synonyms: Golgi apparatus cisterna membrane; Golgi stack membrane
Parent terms: is a organelle membrane; part of Golgi cisterna
Child terms with annotated genes: Golgi cis cisterna membrane (3); Golgi trans cisterna membrane (1)
Aspect: cellular component
Evidence codes: IBA biological aspect of ancestor; IEA electronic annotation; ISS sequence or structural similarity

Genes annotated directly (4):
- TMEM115 (transmembrane protein 115): is active in, IBA | located in, IEA
- GPHRB (golgi pH regulator B): is active in, IBA | located in, ISS
- GOLGA2 (golgin A2): is active in, IBA
- TMEM87B (transmembrane protein 87B): is active in, IBA | located in, IEA

Genes annotated directly: located in, IEA (42):
- ATP2C1 (ATPase secretory pathway Ca2+ transporting 1)
- B4GALNT3 (beta-1,4-N-acetyl-galactosaminyltransferase 3)
- B4GALNT4 (beta-1,4-N-acetyl-galactosaminyltransferase 4)
- B4GALT2 (beta-1,4-galactosyltransferase 2)
- B4GALT3 (beta-1,4-galactosyltransferase 3)
- B4GALT4 (beta-1,4-galactosyltransferase 4)
- B4GALT5 (beta-1,4-galactosyltransferase 5)
- B4GALT6 (beta-1,4-galactosyltransferase 6)
- B4GALT7 (beta-1,4-galactosyltransferase 7)
- B4GALTL (beta-1,4-galactosyltransferase like)
- CHPF (chondroitin polymerizing factor)
- CHPF2 (chondroitin polymerizing factor 2)
- CHSY1 (chondroitin sulfate synthase 1)
- CHSY3 (chondroitin sulfate synthase 3)
- CSGALNACT1 (chondroitin sulfate N-acetylgalactosaminyltransferase 1)
- CSGALNACT2 (chondroitin sulfate N-acetylgalactosaminyltransferase 2)
- FUT4 (fucosyltransferase 4)
- FUT6 (fucosyltransferase 6)
- FUT7 (fucosyltransferase 7)
- FUT8 (fucosyltransferase 8)
- FUT9 (fucosyltransferase 9)
- GALNT2 (polypeptide N-acetylgalactosaminyltransferase 2)
- GOLPH3 (golgi phosphoprotein 3)
- GOLPH3L (golgi phosphoprotein 3 like)
- HACE1 (HECT domain and ankyrin repeat containing E3 ubiquitin protein ligase 1)
- LOC107049174 (Golgi phosphoprotein 3-like)
- MOB4 (MOB family member 4, phocein)
- NSG1 (neuronal vesicle trafficking associated 1)
- PSENEN (presenilin enhancer, gamma-secretase subunit)
- RAB21 (RAB21, member RAS oncogene family)
- SAR1A (secretion associated Ras related GTPase 1A)
- SAR1B (secretion associated Ras related GTPase 1B)
- SCFD1 (sec1 family domain containing 1)
- SLC30A5 (solute carrier family 30 member 5)
- SORT1 (sortilin 1)
- ST3GAL1 (ST3 beta-galactoside alpha-2,3-sialyltransferase 1)
- ST3GAL2 (ST3 beta-galactoside alpha-2,3-sialyltransferase 2)
- ST3GAL3 (ST3 beta-galactoside alpha-2,3-sialyltransferase 3)
- ST3GAL4 (ST3 beta-galactoside alpha-2,3-sialyltransferase 4)
- ST6GAL1 (ST6 beta-galactoside alpha-2,6-sialyltransferase 1)
- ST6GAL2 (ST6 beta-galactoside alpha-2,6-sialyltransferase 2)
- UXS1 (UDP-glucuronate decarboxylase 1)

Further genes annotated to more specific terms (3):
- HMP19 (HMP19 protein)
- SGMS1 (sphingomyelin synthase 1)
- SLC30A7 (solute carrier family 30 member 7)
